Organism: Homo sapiens
Source: miEAA, miRPathDB WikiPathways mature

microRNAs (1):
- hsa-miR-196a-3p

microRNA set: Aflatoxin B1 metabolism
